Organism: Drosophila melanogaster
Source: FlyEnrichr library GO Biological Process GeneRIF Predicted zscore
Set type: genes predicted for the term from their co-expression with genes already linked to it

Genes (92):
Cow, Nlg2, ths, fwe, Gfrl, rdgB, miple1, dlg1, Ten-a, pan, Nrx-1, Hr3, Rbp, toy, RhoGEF3, Nf1, Kdm4B, shi, CadN, side, Blimp-1, nkd, Toll-6, Sdc, Galphao,
TBPH, eIF4EHP, noc, fred, ab, pre-mod(mdg4)-AD, SoxN, tup, 2mit, Shal, tow, rib, brp, sgg, cmpy, Hs3st-A, hth, Eip75B, Dap160, mGluR, Octalpha2R, Rab3, AGO1, cpo, trn,
tau, futsch, Lar, Snap25, Plc21C, Appl, Tob, drl, Actbeta, chn, fkh, Syn, nSyb, jing, CASK, sns, Ace, 5-HT2B, Mef2, Sema1a, bchs, Syt1, nmo, Rbfox1, mei-P26,
RabX4, Sxl, ps, sdt, pHCl-1, dnc, Nlg3, Pka-C1, rut, rg, Schip1, elav, Lrp4, Dscam2, sick, comm, Pdp1

Set: visceral muscle development (GO:0007522)
